Gene set: spastic paraplegia
Species: Homo sapiens
Database: Enrichr library OMIM Expanded
Set type: genes associated with a disease
Resource: http://www.omim.org/downloads

Genes (109):
- ADCY1 (adenylate cyclase 1)
- ADCY2 (adenylate cyclase 2)
- ADCY5 (adenylate cyclase 5)
- ADORA2A (adenosine A2a receptor)
- ADRB2 (adrenoceptor beta 2)
- AHR (aryl hydrocarbon receptor)
- AIP (AHR interacting HSP90 co-chaperone)
- AKAP13 (A-kinase anchoring protein 13)
- ALDH18A1 (aldehyde dehydrogenase 18 family member A1)
- APC (APC regulator of Wnt signaling pathway)
- ARHGEF4 (Rho guanine nucleotide exchange factor 4)
- ARNT (aryl hydrocarbon receptor nuclear translocator)
- ATL1 (atlastin GTPase 1)
- AXIN2 (axin 2)
- B4GALNT1 (beta-1,4-N-acetyl-galactosaminyltransferase 1)
- BUB1 (BUB1 mitotic checkpoint serine/threonine kinase)
- CAV1 (caveolin 1)
- CAV3 (caveolin 3)
- CCND1 (cyclin D1)
- CCT5 (chaperonin containing TCP1 subunit 5)
- CDK1 (cyclin dependent kinase 1)
- CDX2 (caudal type homeobox 2)
- CEBPA (CCAAT enhancer binding protein alpha)
- CGA (glycoprotein hormones, alpha polypeptide)
- CREB1 (cAMP responsive element binding protein 1)
- CREBBP (CREB binding lysine acetyltransferase)
- CRHR1 (corticotropin releasing hormone receptor 1)
- CSNK2A1 (casein kinase 2 alpha 1)
- CSNK2A2 (casein kinase 2 alpha 2)
- CTBP1 (C-terminal binding protein 1)
- CTNNB1 (catenin beta 1)
- CXCR2 (C-X-C motif chemokine receptor 2)
- CYP7B1 (cytochrome P450 family 7 subfamily B member 1)
- DDHD1 (DDHD domain containing 1)
- DRD1 (dopamine receptor D1)
- DRD2 (dopamine receptor D2)
- EGFR (epidermal growth factor receptor)
- EP300 (EP300 lysine acetyltransferase)
- FA2H (fatty acid 2-hydroxylase)
- FOS (Fos proto-oncogene, AP-1 transcription factor subunit)
- FUS (FUS DNA/RNA binding protein)
- GIPC1 (GIPC PDZ domain containing family member 1)
- GNAI2 (G protein subunit alpha i2)
- GNAQ (G protein subunit alpha q)
- GNAS (GNAS complex locus)
- GTF2B (general transcription factor IIB)
- HDAC2 (histone deacetylase 2)
- HMGA2 (high mobility group AT-hook 2)
- HNF1A (HNF1 homeobox A)
- HNF1B (HNF1 homeobox B)
- HNF4A (hepatocyte nuclear factor 4 alpha)
- HSP90AA1 (heat shock protein 90 alpha family class A member 1)
- HSPD1 (heat shock protein family D (Hsp60) member 1)
- IGF1R (insulin like growth factor 1 receptor)
- IQGAP1 (IQ motif containing GTPase activating protein 1)
- JAK1 (Janus kinase 1)
- JAK2 (Janus kinase 2)
- KIF5A (kinesin family member 5A)
- KPNA2 (karyopherin subunit alpha 2)
- LHB (luteinizing hormone subunit beta)
- LHCGR (luteinizing hormone/choriogonadotropin receptor)
- MEN1 (menin 1)
- NCOR2 (nuclear receptor corepressor 2)
- NFKB1 (nuclear factor kappa B subunit 1)
- NHERF1 (NHERF family PDZ scaffold protein 1)
- NIPA1 (NIPA magnesium transporter 1)
- NR2F1 (nuclear receptor subfamily 2 group F member 1)
- OPRD1 (opioid receptor delta 1)
- PIK3R1 (phosphoinositide-3-kinase regulatory subunit 1)
- PLAG1 (PLAG1 zinc finger)
- PLP1 (proteolipid protein 1)
- PNPLA6 (patatin like domain 6, lysophospholipase)
- POU2F1 (POU class 2 homeobox 1)
- PPARA (peroxisome proliferator activated receptor alpha)
- PPP2CA (protein phosphatase 2 catalytic subunit alpha)
- PRKACA (protein kinase cAMP-activated catalytic subunit alpha)
- PTGIR (prostaglandin I2 receptor)
- PTK2 (protein tyrosine kinase 2)
- PTPN13 (protein tyrosine phosphatase non-receptor type 13)
- PTPRK (protein tyrosine phosphatase receptor type K)
- PTPRU (protein tyrosine phosphatase receptor type U)
- REEP1 (receptor accessory protein 1)
- RELA (RELA proto-oncogene, NF-kB subunit)
- RGS18 (regulator of G protein signaling 18)
- RTN2 (reticulon 2)
- SLC33A1 (solute carrier family 33 member 1)
- SMAD1 (SMAD family member 1)
- SPAST (spastin)
- SPG11 (SPG11 vesicle trafficking associated, spatacsin)
- SPG14 (spastic paraplegia 14 (autosomal recessive))
- SPG16 (spastic paraplegia 16 (complicated, X-linked recessive))
- SPG19 (spastic paraplegia 19 (autosomal dominant))
- SPG24 (spastic paraplegia 24 (autosomal recessive))
- SPG25 (spastic paraplegia 25 (autosomal recessive, with disc herniation))
- SPG27 (spastic paraplegia 27 (autosomal recessive))
- SPG29 (spastic paraplegia 29 (autosomal dominant))
- SPG34 (spastic paraplegia 34 (autosomal dominant))
- SPG37 (spastic paraplegia 37 (autosomal dominant))
- SPG7 (SPG7 matrix AAA peptidase subunit, paraplegin)
- SPOAN
- STAT3 (signal transducer and activator of transcription 3)
- TFAP2A (transcription factor AP-2 alpha)
- THRA (thyroid hormone receptor alpha)
- TSHB (thyroid stimulating hormone subunit beta)
- TSHR (thyroid stimulating hormone receptor)
- VIPR1 (vasoactive intestinal peptide receptor 1)
- WASHC5 (WASH complex subunit 5)
- ZFYVE26 (zinc finger FYVE-type containing 26)
- ZFYVE27 (zinc finger FYVE-type containing 27)
